Organism: Homo sapiens
Source: DisGeNET, all sources
Class: Disease or Syndrome

Score 0.3 or more (15):
- BIN1 (bridging integrator 1)
- RYR1 (ryanodine receptor 1)
- DNM2 (dynamin 2)
- ACTA1 (actin alpha 1, skeletal muscle)
- MTM1 (myotubularin 1)
- MYH7 (myosin heavy chain 7)
- STIM1 (stromal interaction molecule 1)
- TPM2 (tropomyosin 2)
- TPM3 (tropomyosin 3)
- TTN (titin)
- SPEG (striated muscle enriched protein kinase)
- SELENON (selenoprotein N)
- MTMR14 (myotubularin related protein 14)
- ORAI1 (ORAI calcium release-activated calcium modulator 1)
- CCDC78 (coiled-coil domain containing 78)

Score below 0.1, mostly text-mined (1):
AMPH

Disease: Autosomal Recessive Centronuclear Myopathy
UMLS: C3645536
